# Ductal cell, Pancreas, Pancreatic Ductal Adenocarcinoma

Organism: Homo sapiens
Source: CellMarker 2.0
Tissue: Pancreas
Condition: Pancreatic Ductal Adenocarcinoma

Marker genes (1):
- SOX9 (SRY-box transcription factor 9): experiment (PMID 33819739)

Cell Ontology: CL:0002079
Papers: Single-cell RNA-seq reveals dynamic change in tumor microenvironment during pancreatic ductal adenocarcinoma malignant progression. EBioMedicine 2021 (PMID 33819739)
